23S rRNA pseudouridine(1911/1915/1917) synthase activity
Escherichia coli K-12, Gene Ontology annotations

Catalysis of the reaction: uridine(1911/1915/1917) in 23S rRNA = pseudouridine(1911/1915/1917) in 23S rRNA.

Identifier: GO:0160140
Parent terms: is a rRNA pseudouridine synthase activity
Aspect: molecular function
Evidence codes: EXP inferred from experiment; IEA electronic annotation

Genes annotated directly (1):
- rluD (23S rRNA pseudouridine(1911/1915/1917) synthase): enables, EXP PMID:11087118; EXP PMID:11453071; EXP PMID:17937767; EXP PMID:9814761; 1 more
